microRNA set: endoplasmic reticulum exit site (GO:0070971)
Species: Homo sapiens
Database: miEAA, GO Annotations indirect mature

microRNAs (641):
hsa-miR-6772-3p, hsa-miR-4773, hsa-miR-3918, hsa-miR-1252-5p, hsa-miR-101-3p, hsa-miR-5186, hsa-miR-7151-5p, hsa-let-7a-3p, hsa-miR-362-3p, hsa-miR-4446-5p, hsa-miR-372-3p, hsa-miR-6806-3p, hsa-miR-3140-3p, hsa-miR-454-3p, hsa-miR-6818-3p, hsa-miR-125b-2-3p, hsa-miR-519a-3p, hsa-miR-6504-3p, hsa-miR-548aq-3p, hsa-miR-520b-3p, hsa-miR-888-3p, hsa-miR-30d-5p, hsa-miR-6729-3p, hsa-miR-4736, hsa-miR-378a-3p,
hsa-miR-6857-5p, hsa-miR-183-5p, hsa-miR-3180-5p, hsa-miR-4262, hsa-miR-548ah-3p, hsa-miR-4634, hsa-miR-1273h-5p, hsa-miR-4684-5p, hsa-miR-4649-3p, hsa-miR-641, hsa-miR-149-3p, hsa-miR-374a-5p, hsa-miR-4670-3p, hsa-miR-216a-5p, hsa-miR-331-3p, hsa-miR-6835-3p, hsa-miR-1277-5p, hsa-let-7d-5p, hsa-miR-7106-5p, hsa-miR-3614-5p, hsa-miR-744-5p, hsa-miR-26b-5p, hsa-miR-4644, hsa-let-7e-5p, hsa-miR-122-5p,
hsa-miR-6880-5p, hsa-miR-497-5p, hsa-miR-512-3p, hsa-miR-6134, hsa-miR-5694, hsa-miR-449b-5p, hsa-miR-4768-5p, hsa-miR-3665, hsa-miR-624-5p, hsa-miR-3156-5p, hsa-miR-4707-3p, hsa-miR-4722-3p, hsa-miR-3128, hsa-miR-4476, hsa-miR-7975, hsa-miR-6825-5p, hsa-miR-208b-5p, hsa-miR-4312, hsa-miR-4502, hsa-miR-513c-3p, hsa-miR-98-5p, hsa-miR-515-3p, hsa-miR-4763-3p, hsa-miR-4700-3p, hsa-miR-7158-3p,
hsa-miR-3689d, hsa-miR-371a-3p, hsa-miR-22-5p, hsa-miR-6810-5p, hsa-miR-7150, hsa-miR-208a-5p, hsa-miR-329-3p, hsa-miR-27a-3p, hsa-miR-320a-3p, hsa-miR-6807-5p, hsa-miR-5571-3p, hsa-miR-15b-5p, hsa-miR-587, hsa-miR-4722-5p, hsa-miR-6750-5p, hsa-miR-185-5p, hsa-miR-200b-3p, hsa-miR-1911-5p, hsa-miR-648, hsa-miR-1913, hsa-miR-6808-5p, hsa-miR-22-3p, hsa-miR-451b, hsa-miR-652-3p, hsa-miR-582-5p,
hsa-miR-6873-3p, hsa-miR-4524a-5p, hsa-miR-548aw, hsa-miR-216b-5p, hsa-miR-181c-5p, hsa-miR-877-3p, hsa-miR-3691-3p, hsa-miR-184, hsa-miR-1207-5p, hsa-miR-218-5p, hsa-miR-6822-5p, hsa-miR-4733-3p, hsa-miR-126-5p, hsa-miR-122-3p, hsa-miR-194-5p, hsa-miR-8054, hsa-miR-4779, hsa-miR-6799-5p, hsa-miR-6832-3p, hsa-miR-6838-5p, hsa-miR-27b-3p, hsa-miR-133a-5p, hsa-miR-192-5p, hsa-miR-3977, hsa-miR-6837-3p,
hsa-miR-4774-5p, hsa-miR-23a-5p, hsa-miR-188-5p, hsa-miR-552-3p, hsa-miR-548k, hsa-miR-30c-5p, hsa-miR-1290, hsa-miR-302c-5p, hsa-miR-302c-3p, hsa-miR-181b-5p, hsa-miR-374b-5p, hsa-miR-6777-5p, hsa-miR-3622a-3p, hsa-miR-4282, hsa-miR-8060, hsa-miR-378a-5p, hsa-miR-331-5p, hsa-miR-5697, hsa-miR-5088-5p, hsa-miR-6890-3p, hsa-miR-4803, hsa-miR-758-3p, hsa-miR-124-3p, hsa-miR-6791-3p, hsa-miR-3663-5p,
hsa-miR-17-5p, hsa-miR-29a-3p, hsa-miR-195-5p, hsa-miR-556-5p, hsa-miR-620, hsa-miR-6869-5p, hsa-miR-3065-5p, hsa-miR-202-3p, hsa-miR-3199, hsa-miR-383-3p, hsa-miR-200c-3p, hsa-miR-520c-3p, hsa-miR-212-5p, hsa-miR-520f-3p, hsa-miR-582-3p, hsa-miR-660-3p, hsa-miR-6854-5p, hsa-miR-196a-5p, hsa-miR-4650-3p, hsa-miR-6500-3p, hsa-miR-4273, hsa-miR-1976, hsa-miR-4528, hsa-miR-7161-5p, hsa-miR-4534,
hsa-miR-6513-3p, hsa-miR-3941, hsa-miR-3660, hsa-miR-885-5p, hsa-miR-4739, hsa-miR-593-3p, hsa-miR-4255, hsa-let-7f-5p, hsa-miR-6884-5p, hsa-miR-1827, hsa-miR-6499-3p, hsa-miR-5702, hsa-miR-5698, hsa-miR-767-5p, hsa-miR-4728-5p, hsa-miR-4755-5p, hsa-miR-2110, hsa-miR-3606-3p, hsa-miR-1245a, hsa-let-7g-5p, hsa-miR-4315, hsa-miR-6829-3p, hsa-miR-6788-5p, hsa-miR-150-5p, hsa-miR-4777-3p,
hsa-miR-3129-5p, hsa-miR-6878-3p, hsa-miR-129-5p, hsa-miR-4478, hsa-miR-8082, hsa-miR-590-3p, hsa-miR-6809-3p, hsa-miR-128-3p, hsa-miR-3127-5p, hsa-miR-421, hsa-miR-302a-3p, hsa-miR-504-3p, hsa-miR-7110-3p, hsa-miR-1247-3p, hsa-miR-93-5p, hsa-miR-1272, hsa-miR-302b-3p, hsa-miR-4458, hsa-miR-30e-5p, hsa-miR-3612, hsa-miR-3976, hsa-miR-423-5p, hsa-miR-3679-3p, hsa-miR-4510, hsa-miR-152-3p,
hsa-miR-7851-3p, hsa-miR-619-5p, hsa-miR-6728-5p, hsa-miR-4748, hsa-miR-6750-3p, hsa-miR-615-3p, hsa-miR-7843-3p, hsa-miR-548ae-3p, hsa-miR-520d-3p, hsa-miR-1295b-3p, hsa-miR-891a-3p, hsa-miR-6891-5p, hsa-miR-4289, hsa-miR-5571-5p, hsa-miR-509-3p, hsa-miR-520g-3p, hsa-miR-519c-3p, hsa-miR-186-3p, hsa-miR-665, hsa-miR-3671, hsa-miR-154-5p, hsa-miR-759, hsa-miR-3160-5p, hsa-miR-6129, hsa-miR-3927-3p,
hsa-miR-429, hsa-miR-6858-5p, hsa-miR-3658, hsa-miR-520a-5p, hsa-miR-6883-3p, hsa-miR-155-5p, hsa-miR-1343-3p, hsa-miR-4430, hsa-miR-98-3p, hsa-miR-3132, hsa-miR-148b-3p, hsa-miR-603, hsa-miR-6127, hsa-miR-4768-3p, hsa-miR-5693, hsa-miR-1468-3p, hsa-miR-34a-5p, hsa-miR-6889-5p, hsa-miR-29b-3p, hsa-miR-197-3p, hsa-miR-5582-5p, hsa-miR-122b-5p, hsa-miR-186-5p, hsa-miR-3617-5p, hsa-miR-20a-5p,
hsa-miR-335-3p, hsa-miR-5089-5p, hsa-miR-2116-5p, hsa-miR-3529-3p, hsa-miR-6785-5p, hsa-miR-335-5p, hsa-miR-4731-5p, hsa-miR-570-3p, hsa-miR-548au-3p, hsa-miR-381-3p, hsa-miR-15a-5p, hsa-miR-7113-5p, hsa-miR-6727-5p, hsa-miR-26a-2-3p, hsa-miR-4689, hsa-miR-3689b-3p, hsa-miR-7847-3p, hsa-miR-127-3p, hsa-miR-518f-3p, hsa-miR-499b-5p, hsa-miR-329-5p, hsa-miR-4769-5p, hsa-miR-4654, hsa-miR-6754-3p, hsa-miR-3622b-3p,
hsa-miR-539-5p, hsa-miR-9-3p, hsa-miR-1294, hsa-miR-203b-3p, hsa-miR-320d, hsa-miR-4481, hsa-miR-3175, hsa-miR-34b-3p, hsa-miR-412-3p, hsa-miR-6800-3p, hsa-miR-7-5p, hsa-miR-3074-5p, hsa-miR-23b-5p, hsa-miR-513b-5p, hsa-miR-181a-5p, hsa-miR-4666a-3p, hsa-miR-548x-5p, hsa-miR-3689c, hsa-miR-452-3p, hsa-miR-7156-5p, hsa-miR-6086, hsa-miR-148a-3p, hsa-miR-26a-1-3p, hsa-miR-4724-3p, hsa-miR-4797-5p,
hsa-miR-6778-3p, hsa-miR-4531, hsa-miR-892b, hsa-miR-502-5p, hsa-miR-6882-5p, hsa-miR-302d-5p, hsa-let-7b-3p, hsa-miR-8052, hsa-miR-4428, hsa-miR-1207-3p, hsa-miR-424-5p, hsa-miR-340-3p, hsa-miR-3934-5p, hsa-miR-384, hsa-miR-197-5p, hsa-miR-877-5p, hsa-miR-6749-3p, hsa-let-7f-1-3p, hsa-miR-1200, hsa-miR-211-5p, hsa-miR-1236-3p, hsa-miR-548l, hsa-miR-205-5p, hsa-miR-3135b, hsa-miR-6509-5p,
hsa-miR-365b-5p, hsa-miR-92b-3p, hsa-miR-5003-3p, hsa-miR-215-5p, hsa-miR-6831-5p, hsa-miR-142-3p, hsa-miR-4429, hsa-let-7c-5p, hsa-miR-1-3p, hsa-miR-519e-3p, hsa-miR-4422, hsa-miR-30b-5p, hsa-miR-5681b, hsa-miR-3680-5p, hsa-miR-3162-3p, hsa-miR-125b-5p, hsa-miR-6845-3p, hsa-miR-301a-3p, hsa-miR-5589-5p, hsa-miR-10a-5p, hsa-miR-485-5p, hsa-miR-4795-3p, hsa-miR-1270, hsa-miR-139-3p, hsa-miR-551b-5p,
hsa-miR-562, hsa-miR-4302, hsa-miR-3681-3p, hsa-miR-21-5p, hsa-miR-1304-3p, hsa-miR-5699-3p, hsa-miR-199a-3p, hsa-miR-3150b-3p, hsa-miR-625-3p, hsa-miR-6507-5p, hsa-miR-4764-5p, hsa-miR-1285-5p, hsa-miR-548av-5p, hsa-miR-1281, hsa-miR-300, hsa-miR-19b-3p, hsa-let-7a-5p, hsa-miR-6516-3p, hsa-miR-4639-3p, hsa-miR-526b-3p, hsa-miR-4635, hsa-miR-1321, hsa-miR-3666, hsa-miR-619-3p, hsa-miR-450a-2-3p,
hsa-miR-26a-5p, hsa-miR-301b-3p, hsa-miR-4316, hsa-miR-16-5p, hsa-miR-5192, hsa-miR-607, hsa-miR-548f-5p, hsa-miR-4279, hsa-miR-6759-3p, hsa-miR-6789-3p, hsa-miR-640, hsa-miR-520e-3p, hsa-miR-610, hsa-miR-548x-3p, hsa-miR-511-5p, hsa-miR-4696, hsa-miR-513a-3p, hsa-miR-4473, hsa-miR-18b-5p, hsa-miR-4306, hsa-miR-548n, hsa-miR-4756-5p, hsa-miR-4500, hsa-miR-6887-3p, hsa-miR-548am-3p,
hsa-miR-4424, hsa-miR-6755-5p, hsa-miR-324-3p, hsa-miR-4724-5p, hsa-miR-3928-5p, hsa-miR-5087, hsa-miR-30b-3p, hsa-miR-4268, hsa-miR-5006-3p, hsa-miR-23b-3p, hsa-miR-6814-5p, hsa-miR-548g-5p, hsa-miR-5187-5p, hsa-miR-4714-3p, hsa-miR-6794-3p, hsa-miR-7850-5p, hsa-miR-3652, hsa-miR-6742-3p, hsa-miR-4526, hsa-let-7b-5p, hsa-miR-4745-5p, hsa-miR-6784-3p, hsa-miR-6727-3p, hsa-miR-6856-5p, hsa-miR-6783-3p,
hsa-miR-4756-3p, hsa-miR-130b-3p, hsa-miR-6888-5p, hsa-miR-6866-3p, hsa-miR-6871-5p, hsa-miR-377-5p, hsa-miR-6885-3p, hsa-miR-204-5p, hsa-miR-7151-3p, hsa-miR-6833-3p, hsa-miR-6753-5p, hsa-miR-6133, hsa-miR-106b-5p, hsa-miR-892c-5p, hsa-miR-579-3p, hsa-miR-7152-5p, hsa-miR-4425, hsa-miR-30a-5p, hsa-miR-4772-3p, hsa-miR-6732-3p, hsa-miR-8055, hsa-miR-222-5p, hsa-miR-4677-5p, hsa-miR-6779-5p, hsa-miR-6758-5p,
hsa-miR-373-3p, hsa-miR-500b-3p, hsa-miR-548ad-3p, hsa-miR-3670, hsa-miR-3120-5p, hsa-miR-92a-3p, hsa-miR-664a-3p, hsa-miR-548u, hsa-miR-3121-3p, hsa-miR-2053, hsa-miR-138-2-3p, hsa-miR-3143, hsa-miR-504-5p, hsa-miR-130a-3p, hsa-miR-4494, hsa-miR-6876-5p, hsa-miR-8080, hsa-miR-193b-3p, hsa-miR-6817-3p, hsa-miR-6878-5p, hsa-miR-33b-3p, hsa-miR-4659b-3p, hsa-miR-1228-5p, hsa-miR-375-3p, hsa-miR-548aj-5p,
hsa-miR-542-5p, hsa-miR-125a-3p, hsa-miR-4295, hsa-miR-4775, hsa-miR-6827-3p, hsa-miR-653-3p, hsa-miR-302b-5p, hsa-miR-4784, hsa-miR-10b-5p, hsa-miR-3929, hsa-miR-3927-5p, hsa-miR-5695, hsa-miR-371b-3p, hsa-miR-4680-5p, hsa-miR-4760-3p, hsa-miR-525-5p, hsa-miR-378c, hsa-miR-676-5p, hsa-miR-6739-3p, hsa-miR-656-3p, hsa-miR-216a-3p, hsa-miR-6852-5p, hsa-miR-5696, hsa-miR-484, hsa-let-7i-5p,
hsa-miR-27b-5p, hsa-miR-365a-5p, hsa-miR-3173-3p, hsa-miR-664b-3p, hsa-miR-520h, hsa-miR-519d-3p, hsa-miR-3133, hsa-miR-4524b-5p, hsa-miR-6895-3p, hsa-miR-1249-5p, hsa-miR-1258, hsa-miR-4735-3p, hsa-miR-302e, hsa-miR-1909-5p, hsa-miR-30c-2-3p, hsa-miR-6780a-5p, hsa-miR-6851-5p, hsa-miR-646, hsa-miR-143-5p, hsa-miR-6790-3p, hsa-miR-605-5p, hsa-miR-6131, hsa-miR-199b-3p, hsa-miR-6083, hsa-miR-520a-3p,
hsa-miR-548j-3p, hsa-miR-3667-3p, hsa-miR-8073, hsa-miR-6830-3p, hsa-miR-127-5p, hsa-miR-4710, hsa-miR-760, hsa-miR-6821-3p, hsa-miR-222-3p, hsa-miR-18a-5p, hsa-miR-449a, hsa-miR-4659a-3p, hsa-miR-181d-5p, hsa-miR-650, hsa-miR-7853-5p, hsa-miR-5196-3p, hsa-miR-2681-5p, hsa-miR-221-5p, hsa-miR-23a-3p, hsa-miR-6862-3p, hsa-miR-34c-5p, hsa-miR-1278, hsa-miR-3689a-3p, hsa-miR-6506-5p, hsa-miR-940,
hsa-miR-196a-3p, hsa-miR-2278, hsa-miR-7160-5p, hsa-miR-6879-3p, hsa-miR-6864-3p, hsa-miR-302d-3p, hsa-miR-2355-5p, hsa-miR-6893-5p, hsa-miR-3124-3p, hsa-miR-1276, hsa-miR-4286, hsa-miR-4320, hsa-miR-3672, hsa-miR-519b-3p, hsa-miR-106a-5p, hsa-miR-342-3p, hsa-miR-655-5p, hsa-miR-503-5p, hsa-miR-20b-5p, hsa-miR-548p, hsa-miR-6797-5p, hsa-miR-548aj-3p, hsa-miR-887-5p, hsa-miR-802, hsa-miR-144-3p,
hsa-miR-7844-5p, hsa-miR-8485, hsa-miR-138-1-3p, hsa-miR-377-3p, hsa-miR-6883-5p, hsa-miR-4448, hsa-miR-6868-5p, hsa-miR-548an, hsa-miR-105-5p, hsa-miR-30c-1-3p, hsa-miR-9-5p, hsa-miR-8079, hsa-miR-1244, hsa-miR-5700, hsa-miR-4671-3p, hsa-miR-4464, hsa-miR-3919, hsa-miR-149-5p, hsa-miR-18a-3p, hsa-miR-6744-3p, hsa-miR-455-3p, hsa-miR-7162-3p, hsa-miR-6130, hsa-miR-155-3p, hsa-miR-4637,
hsa-miR-3685, hsa-miR-29c-3p, hsa-miR-320b, hsa-miR-296-3p, hsa-miR-339-5p, hsa-miR-382-5p, hsa-miR-6747-3p, hsa-miR-4328, hsa-miR-6787-3p, hsa-miR-32-5p, hsa-miR-320c, hsa-miR-939-3p, hsa-miR-4524a-3p, hsa-miR-4421, hsa-miR-4511, hsa-miR-4757-5p
